Organism: Drosophila melanogaster
Source: FlyEnrichr library GO Biological Process GeneRIF
Set type: genes linked to the term through PubMed papers that mention both

Genes (20):
- Abl (Abl tyrosine kinase)
- bsk (basket)
- E2f1 (E2F transcription factor 1)
- Egfr (Epidermal growth factor receptor)
- hh (hedgehog)
- hop (hopscotch)
- Idgf3 (Imaginal disc growth factor 3)
- kon (kon-tiki)
- mir-11 (mir-11 stem loop)
- mir-998 (mir-998 stem loop)
- pbl (pebble)
- Rel (Relish)
- RhoGEF2 (Rho guanine nucleotide exchange factor 2)
- RhoGEF3 (Rho guanine nucleotide exchange factor 3)
- sd (scalloped)
- Stat92E (Signal-transducer and activator of transcription protein at 92E)
- Tl (Toll)
- trx (trithorax)
- tum (tumbleweed)
- yki (yorkie)

Gene list: regulation of wound healing (GO:0061041)
